Organism: Homo sapiens
Source: Probes & Drugs

Targets (4):
- EGFR (epidermal growth factor receptor): covalent; biochemical pActivity 8.15; cellular pActivity 8.34
- ERBB2 (erb-b2 receptor tyrosine kinase 2): covalent; biochemical pActivity 7.72; cellular pActivity 7.72
- ERBB4 (erb-b2 receptor tyrosine kinase 4): covalent; biochemical pActivity 8.4; cellular pActivity 8.4
- JAK3 (Janus kinase 3): cellular pActivity 5.3

Compound: PD137125
